Organism: Candida albicans SC5314
Source: Gene Ontology annotations
Aspect: cellular component
Evidence codes: IBA biological aspect of ancestor

Genes annotated directly (2):
- CAALFM_CR03180WA (uncharacterized protein): part of, IBA
- GTR1: part of, IBA

GO term: Gtr1-Gtr2 GTPase complex
A heterodimer GTPase complex. In S. cerevisiae, this complex contains Gtr1p and Gtr2p proteins.
Identifier: GO:1990131
Parent terms: is a GTPase complex
